Organism: Homo sapiens
Source: Enrichr library lncHUB lncRNA Co-Expression
Set type: genes whose expression correlates most with the named gene across public RNA-seq samples
Resource: https://amp.pharm.mssm.edu/lnchub/

Genes (100):
ADAM33, ADAMTS2, ADAMTS5, ANGPTL2, ARHGAP28, AXL, BMP1, C17orf58, C1QA, C1QTNF2, CALHM2, CD14, CD209, CD248, CD99, CERCAM, CHRNA1, CHST14, CILP2, CLEC3B, CMTM3, CNPY4, COL16A1, COL1A2, COL3A1,
COL5A1, COL6A1, COL6A2, COPZ2, CPXM1, DCN, DIRC1, EBF1, EBF3, EMILIN1, EMILIN2, EXOSC7, FAM114A1, FBLN2, FBN1, FGF16, FKBP7, FLRT2, FOLR2, FSTL1, GAS1, GFPT2, GPX7, GPX8, GXYLT2,
HIC1, HLX, HSPA12B, HTRA3, ISLR, JDP2, LGALS1, LOXL1, LOXL2, LPAR1, LRRC17, LYVE1, MEDAG, MEOX2, METRNL, MINAR2, MMP2, MMP23B, MRC2, MS4A4A, MXRA8, OLFML2B, OLFML3, P3H1, P3H3,
P4HA3, PCOLCE, PHETA2, PLAC9, PLEKHO1, PMP22, PRRG3, PRRX1, PTX3, RAB3IL1, RCN3, S1PR2, SCARA5, SCX, SERPINH1, SIX2, SNX21, TEX29, TNXB, TWIST1, TWIST2, VASH2, VASN, VEGFD, ZNF668

Gene set: LINC01121
